# ZNF260 (zinc finger protein 260)

Organism: Homo sapiens
Source: ChEA3 tissue library, breast
Content: genes co-expressed with the factor in samples of this tissue

Co-expressed genes (300):
ZNF254, ZNF146, ZNF510, RANBP2, CREB1, ZBTB41, TAOK1, MIB1, ZFYVE16, RBM12B, ATR, ZMYM4, VCPIP1, LATS1, MGA, ARID2, SP3, RC3H2, ZNF627, CEP350, ZNF148, ATAD2B, SPAST, ZNF286A, ZNF253,
BMPR2, RLIM, SETX, ZNF451, ZNF484, ZFX, ZNF322, PEX13, PIK3C2A, MIER3, ALMS1, ZNF24, ZNF140, BIRC6, CLOCK, ZNF680, USP34, USP37, PTPN4, SLC30A6, PTBP3, DMXL1, MATR3, MCM9, ZBTB6,
ZNF420, ARL5B, ZFP30, CEP192, KIDINS220, DNAJB14, UBR3, MED23, ZNF28, ZNF518A, ZNF12, PANK3, SOCS4, LTN1, ZNF644, FRYL, ZNF525, ZNF507, DPY19L4, ZBTB24, ZNF460, LRBA, SCAF8, TRAPPC8, SLC35F5,
PRR14L, ICE1, ZNF84, ZFP62, MARCHF7, MAP3K2, ZNF184, ERCC6L2, LNX2, ZZZ3, ZNF33A, SENP6, USP6NL, ZBTB33, BCLAF1, RBAK, ZNF227, HELZ, ZBTB1, GSK3B, WAPL, RO60, CBX5, XRN1, DDX6,
ZNF33B, RALGAPA1, LRP6, STAM2, ZNF708, DYRK2, HAPSTR1, PIKFYVE, USP9X, USP46, ZDHHC21, WDFY3, STAG1, ASH1L, UBXN2B, TRIP12, SNX13, ZMYM2, UBN2, LMBRD2, PDS5A, DOP1A, HECTD1, MAP4K3, DNAJC13,
APC, ZNF252P, DIP2B, VPS13B, PHF3, PTPRK, SGPL1, ZC3H11A, TMEM184C, HEATR5B, AQR, PDIK1L, ZNF250, NF1, RIF1, YTHDF3, CAND1, ZBED6, USF3, ZNF776, CCNT2, MKLN1, ATF7IP, ALS2, ZNF623,
ZNF845, PARG, KLHL11, FNIP1, MBTD1, CMTR2, ZNF112, DICER1, KDM5B, PHC3, ZDHHC20, INTS8, BRWD1, ZNF107, SIX4, TOP2B, NSD1, C21orf91, NRIP1, ZNF93, CCDC117, TBL1XR1, SF3B1, USP38, SPOPL,
PGGT1B, ACAP2, ZBTB37, PEX1, DYRK1A, STX17, ZNF189, ELK4, ZNF681, TOGARAM1, KLHL24, ZNF730, ELMOD2, SMARCAD1, LARP4, SCYL2, SCAF11, UGGT1, FUBP1, TASOR2, MED13, BLTP1, PPP6R3, BMPR1A, TMEM260,
PIK3R4, TRPS1, LRRC58, PPP2R3A, NAPEPLD, CARMIL1, SBNO1, PTAR1, UBR1, LEMD3, ATF2, RANBP6, SMARCA5, DENND4C, ZNF816, TTC3, ZNF761, SCAMP1, ZNF678, CPNE3, MTX3, EDEM3, ARFGEF1, NBN, AKAP11,
STRN, GABPA, LNPK, HBS1L, FEM1B, PPP4R2, HIVEP1, ZNF654, ZNF134, ZSCAN29, ZNF398, YES1, RANBP17, RICTOR, ZNF614, SNX14, PATJ, ZNF468, ZNF772, ANKRD46, MPHOSPH9, KDM6A, PLEKHA8, ANKIB1, LIN54,
DPY19L3, ARHGAP5, FAM199X, USP25, ZNF736, DGKH, CLASP2, XPO4, ZNF594, RNF19A, MAP3K1, REST, COPB2, STYX, ZMYM1, POMK, CDK13, FAM171B, ANKRD18EP, ATG2B, AFF4, RNF169, COBLL1, SPICE1, ZNF569,
TMCC1, FBXL4, RAPGEF6, GTF2I, ARHGAP12, TMLHE, ZFP90, HLTF, ARK2N, TOPBP1, STRBP, ZNF81, INO80D, SMAD5, GDAP2, HACD3, MON2, ALG10B, IDE, NUFIP2, INPP4B, ZNF407, NCBP1, VPS13A, ZNF141
